Organism: Homo sapiens
Source: Harmonizome dataset Reactome Pathways 2024
Set type: pathway
Association: protein-pathway associations from curated pathways
Measurement: association by literature curation

Genes (7):
ADPRM NUDT1 NUDT15 NUDT16 NUDT18 NUDT5 NUDT9

Gene set: Phosphate bond hydrolysis by NUDT proteins
Link: https://reactome.org/PathwayBrowser/#/R-HSA-2393930
